Succinate-semialdehyde dehydrogenase (ALDH5A1)
Therapeutic Target Database, successful target

Gene: ALDH5A1
Synonyms: Succinic dehydrogenase; Succinate-semialdehyde dehydrogenase, mitochondrial; SSADH; NAD(+)-dependent succinic semialdehyde dehydrogenase; Aldehyde dehydrogenase family 5 member A1
Class: Aldehyde/oxo donor oxidoreductase
EC number: EC 1.2.1.24
Function: Catalyzes one step in the degradation of the inhibitory neurotransmitter gamma-aminobutyric acid (GABA).

Drugs by highest clinical status
Approved: Chlormerodrin (modulator); Succinic acid (inhibitor)
Patented: T83193 (inhibitor)
Investigative: 1-(4-hydroxyphenyl)prop-2-en-1-one (inhibitor)
